Organism: Homo sapiens
Source: DSigDB
Evidence: approved drug, PubChem bioassay activity

Targets (6):
- AR (androgen receptor): Potency 0.0531 uM; Ratio Potency (uM) 0.0952052 uM; Potency 0.1068 uM; Potency 23.9145 uM
- CFTR (CF transmembrane conductance regulator)
- IL1B (interleukin 1 beta)
- NFE2L2 (NFE2 like bZIP transcription factor 2): Potency 0.013 uM; Potency 0.0164 uM
- NR3C1 (nuclear receptor subfamily 3 group C member 1): Ratio Potency (uM) 0.0224831 uM
- TLR3 (toll like receptor 3)

Compound: Cortisol 17-valerate
